Set: blood microparticle
Species: Homo sapiens
Database: Harmonizome dataset COMPARTMENTS Curated Protein Localization Evidence Scores
Description: A phospholipid microvesicle that is derived from any of several cell types, such as platelets, blood cells, endothelial cells, or others, and contains membrane receptors as well as other proteins characteristic of the parental cell. Microparticles are heterogeneous in size, and are characterized as microvesicles free of nucleic acids. (Gene Ontology, GO_0072562)
Set type: cellular component
Association: protein-cellular component associations by integrating evidence from manual literature curation
Measurement: association by literature curation

Genes (140):
ITIH2, YWHAZ, IGKV3D-15, MSN, APOA4, APOA2, IGLV1-47, IGKV2-40, HBA1, PSMC5, IGKV1-5, AFM, PZP, C4A, PON1, CLU, TGFB1, SDCBP, SERPINF2, ITIH4, JCHAIN, FN1, C1S, C1R, HBD,
HBB, TFRC, ZBTB38, F2, ACT, A1BG, IGHM, C1QB, BCHE, KNG1, ACTG1, C3, CP, GRIPAP1, C1QC, SERPING1, HSPA2, HSPA6, HSPA8, GC, IGKV4-1, SLC2A1, HBG2, IGH, PLG,
HBG1, C9, GSN, A2M, ACTG2, IGLV3-21, ALB, CFHR3, CFHR1, IGKV1-33, IGKV1-39, EIF2A, HBA2, ZNF177, APCS, AMBP, AGT, HPR, ACTA1, IGKV3-20, CFH, C8A, C8G, IGKV3-7, DNPEP,
SERPINA3, CD5L, HPX, OAZ3, KDM4D, SEBOX, IGHG4, IGHG1, IGHG2, IGHG3, HSPA1B, FGB, FGA, FGG, CFB, ITGA2B, IGKV1-17, CPN2, C4B, IGKV2-30, STOM, ORM1, ORM2, INTS11, PROS1,
TF, IGKV3-11, IGKV3-15, SLC4A1, HSPA1A, HSPA1L, C4BPA, TMPRSS13, ANGPTL4, AHSG, PFN1, IGKV2-28, SERPINC1, APOA1, HRG, IGHA2, IGHA1, IGLC1, IGLC2, IGLC3, CIB2, APOL1, F13A1, PRSS1, ACTC1,
HBE1, CLIC1, KRT1, APOE, LGALS3BP, HP, FCN3, FCN2, IGKC, ACSM1, POTEF, ACTB, ITIH1, ENG, ANXA5
